PD231939
Homo sapiens, Probes & Drugs

Targets (4):
- CYP1A2 (cytochrome P450 family 1 subfamily A member 2): biochemical pActivity 5.0
- CYP2C19 (cytochrome P450 family 2 subfamily C member 19): biochemical pActivity 4.6
- CYP3A4 (cytochrome P450 family 3 subfamily A member 4): biochemical pActivity 5.2
- MAPK10 (mitogen-activated protein kinase 10): biochemical pActivity 5.34
